convergent extension involved in gastrulation
Sus scrofa, Gene Ontology annotations

The morphogenetic process in which an epithelium narrows along one axis and lengthens in a perpendicular axis usually resulting in the formation of the three primary germ layers, ectoderm, mesoderm and endoderm.

Identifier: GO:0060027
Parent terms: is a embryonic morphogenesis; is a convergent extension; part of gastrulation
Aspect: biological process
Evidence codes: IEA electronic annotation

Genes annotated directly (1):
- NPHP3 (nephrocystin 3): involved in, IEA
